Organism: Homo sapiens
Source: DIANA-TarBase v9

Targets supported by Chimeric fragments (14):
- TOMM20 (translocase of outer mitochondrial membrane 20)
- FBXO5 (F-box protein 5)
- JUN (Jun proto-oncogene, AP-1 transcription factor subunit)
- SENP5 (SUMO specific peptidase 5)
- SESN3 (sestrin 3)
- PNRC1 (proline rich nuclear receptor coactivator 1)
- ZNF436 (zinc finger protein 436)
- HNRNPU (heterogeneous nuclear ribonucleoprotein U)
- DHX33 (DEAH-box helicase 33)
- TIMP3 (TIMP metallopeptidase inhibitor 3)
- OAT (ornithine aminotransferase)
- ABI2 (abl interactor 2)
- RNF10 (ring finger protein 10)
- RNF138 (ring finger protein 138)

Targets supported by Chimeric fragments, HITS-CLIP (1):
AKAP11

Targets supported by Chimeric fragments, PAR-CLIP (2):
KLHL15, SOX4

Targets supported by HITS-CLIP (210):
ADORA1, AKAP8L, ANGEL1, ANKFY1, ANKHD1, ANKHD1-EIF4EBP3, ANKRD13D, ANKS1A, APBB2, ARCN1, ARF1, ARFIP1, ARID2, ASB7, BECN1, BEX3, BMPR2, BRWD3, BTG3, CACNA2D2, CACNB4, CCDC136, CCPG1, CD248, CEMIP2,
CENPB, CHD9, CHSY1, CHTF8, CIT, CLASP2, CLIP3, CNOT7, COPB2, CPNE1, CREM, CRTC2, CSE1L, CSTPP1, CTDNEP1, CUL1, DAAM1, DCLK1, DCUN1D4, DDHD1, DERPC, DHDDS, DNAAF9, DNAJC10, DNAJC13,
DTNA, DUSP10, DYNC1H1, EIF3I, EIF4ENIF1, ELOVL6, EMC7, ENSG00000273217, ENSG00000288725, EPHA7, EPN2, FAM171B, FAT3, FBXL17, FBXO33, FGFR1, FRY, GGNBP2, GNG3, GNPTAB, GPR146, GPR17, GPR75, GPR84, GRIN2A,
GRINA, GSS, HIP1, HIPK2, HNRNPH2, HNRNPL, HSP90B1, HSPD1, INO80D, INSR, ITPR1, KCNJ9, KCNRG, KIF3B, KLF8, KLHL42, KMT2C, KMT5B, KRR1, LARP1, LARP4B, LGI2, LIN54, LMTK1, LYST,
MBNL1, MCF2, MCTP1, MED13L, MGST3, MINDY3, MKLN1, MKRN2, MRPS18C, MYO5A, MYOZ3, NAPA, NCDN, NCK2, NCKAP1, NCOA7, NCOR1, NDRG2, NGLY1, NIPA2, NLGN1, NR4A2, NRDC, NRIP1, NSFL1C,
NT5DC2, NUDT21, NUMA1, NXPE3, PAN3, PAPOLA, PCF11, PCSK2, PDE4B, PEG10, PELP1, PITRM1, POLR2B, PPP1R9B, PPP4R3A, PPP6R3, PPWD1, PRKAA2, PSMD1, PSMD4, PTK2, PTPN12, PTPRD, PXDC1, RAD51C,
RAPGEF6, RASAL2, RBFOX1, RBFOX2, RNF149, RNF157, RNF185, SEC23A, SEH1L, SEMA4C, SIN3A, SLC17A7, SLC25A19, SLC26A2, SLC44A2, SLC5A3, SLC6A12, SLC6A15, SLK, SMARCC2, SNX30, SNX5, SOX11, SP1, SPTAN1,
STAT6, STIM2, STX7, SUGP2, TBL1XR1, THBS1, TIMMDC1, TMUB2, TRIP12, TRRAP, TSNAX, TSPAN3, UBA52, UBQLN4, UBR4, UGGT1, UNC5A, USP22, USP32, VPS26A, VPS53, VPS54, VTA1, WDFY3, WNK1,
XPO1, ZBED6, ZBTB11, ZBTB6, ZFTA, ZHX3, ZNF224, ZNF462, ZNF654, ZYX

Targets supported by HITS-CLIP, PAR-CLIP (7):
- SLC38A2 (solute carrier family 38 member 2)
- MTPN (myotrophin)
- PRRC2C (proline rich coiled-coil 2C)
- CPSF6 (cleavage and polyadenylation specific factor 6)
- RCN2 (reticulocalbin 2)
- MAP1B (microtubule associated protein 1B)
- TIPARP (TCDD inducible poly(ADP-ribose) polymerase)

Targets supported by PAR-CLIP (118):
USP14, MIDN, MIER3, GTF2A1, POLR1H, C5orf24, AGO1, NIT1, ABCA12, MTDH, ADGRL2, ZBTB18, PLAG1, FJX1, LAPTM4A, RRP1B, E2F2, NBN, RAB5B, SLC25A38, G3BP1, MED7, APC, HECTD1, USP46,
NCSTN, CANX, MYLIP, DESI2, MARCHF6, CRKL, SSX2IP, TFDP1, HAPSTR1, PUM1, HSP90AB1, SHOC2, ZNF275, HDGF, RAB11A, C2orf68, RFT1, PPP2CB, NR1H2, VIM, GORASP2, PDLIM5, CSTF1, SMG1, MXI1,
ARIH2, VCP, AMMECR1L, TMBIM6, SYNGR2, GLCE, AGFG1, RFWD3, RAD23B, ZNF267, EDEM1, LRRC58, SERTAD3, PBRM1, UBQLN2, YIPF6, NUCKS1, BAMBI, NAB1, ELAVL1, HMGB2, FRS2, ESD, XDH, KHDC4,
ZNF780A, PGK1, ABHD12, TIMM10B, DDX21, PLS3, PRPF38A, CCN1, NKAIN1, MAF, H4C2, SOCS5, PTPRS, TIMM50, FTL, CTTNBP2NL, ZNF703, UBXN7, EEF1G, YAP1, ASAP2, RNF145, ZIC2, GNB1, NUDT16,
DCAF11, PNN, TMED10, YWHAH, UBP1, PIM1, UBR7, SQSTM1, DAZAP1, PEF1, UQCC6, SOCS4, GTPBP2, SOD2, DLX1, FLT1, TAF7, CKAP2

Targets supported by qCLASH (1):
GNAI3

microRNA: hsa-miR-320e
